Organism: Homo sapiens
Source: ChEA3, GTEx co-expression library
Content: the 300 genes whose expression follows the factor's most closely across GTEx samples

Co-expressed genes (299):
MAP4K1, RHOH, CARD11, TMEM156, DOCK2, FCMR, CD27, SLAMF6, APOBEC3D, HSH2D, SIT1, ITGB7, PLCG2, ADGRG5, CD37, ZC3H12D, BTK, LINC01215, HLA-DOB, PTPRCAP, NLRC3, POU2F2, LINC00426, TMC8, TRAF3IP3,
TNFRSF13C, SASH3, MYO1G, RASAL3, NUP210, NAPSB, LAX1, INPP5D, P2RY8, CD52, CNR2, DENND1C, APOBEC3G, GRAP, GNGT2, CD79A, PTPN6, STAP1, WDFY4, CD180, LPXN, LCK, STK4, P2RY10, IRF8,
PSMB9, ACAP1, PTPN22, ISG20, IL12RB1, SCIMP, CERKL, SLFN12L, GVINP1, ABI3, FCRLA, PTPN7, IL2RG, IKZF1, PLEK, CCR6, CD79B, PATL2, GPR174, ITGAL, LY86, IKZF3, PARP15, RUNX3, CLEC2D,
TMC6, SPN, CXCR3, IL21R, LY9, TTC24, SP110, APOBEC3H, IL24, LIMD2, RAC2, DOCK8, PIM2, SKAP1, IRF5, ITGA4, TIGIT, PARVG, LINC01480, AKNA, APOBEC3F, CD48, PIK3CD, RUBCNL, BLK,
KCNA3, TBC1D10C, NRROS, NCKAP1L, CD19, ARHGAP45, LILRB1, KLHL6, TLR10, MAP4K2, ANKRD44, PNOC, CSK, CORO1A, SLAMF7, FCRL5, CD86, ARHGAP4, ARHGAP30, HCP5, NLRC5, HLA-F, NIBAN3, WIPF1, ARHGEF1,
PAX5, RINL, IRAG2, HLA-DOA, POU2AF1, SIPA1, CYTIP, MFNG, SPIB, FERMT3, MCM5, DENND2D, PSMB10, MICB, TSPOAP1-AS1, IL2RB, SAILR, CXCR5, LINC00926, STK10, MS4A1, PDE6G, PDCD1, NFKBIE, ZBP1,
BATF, FAM30A, TCF7, IL27RA, CD84, IRF7, CYTH1, ITGB2-AS1, GPR55, ZNF831, SEPTIN6, RCSD1, UCP2, GPR132, ZNF101, TNFAIP8, MOB3A, LTB, CD53, PIK3AP1, SP140L, SEPTIN1, LINC00996, BTN3A2, LYN,
SNX20, AIM2, IFNAR2, CCR7, IL10RA, LINC01934, RNASET2, HLA-DMB, PRAMENP, CORO7, GFI1, CIITA, TXK, DEF6, LAT2, SLFN13, LINC02384, CD300A, PIK3R5, UBASH3A, PCED1B-AS1, CD96, TCL1A, TNF, HVCN1,
TYK2, LAPTM5, OAS2, TRIM22, CD69, CD6, SYK, FMNL1, CD74, RHOF, CDC42SE2, ANXA2R, CD1C, NFKBID, PSMB8-AS1, NIN, BTLA, LMNB1, LSP1, TAP1, MYBL2, CLEC17A, PLCB2, DUSP2, TNFRSF13B,
VAV1, EAF2, RUFY4, PSMB8, TASL, ARID3A, HLA-A, NCR3, LINC00528, LINC01781, CCDC88C, HLA-B, FGD2, CLECL1, HLA-DQA1, HCST, TMEM131L, TBX21, GRK2, CD2, SIRPG, PYHIN1, GPR65, CD22, CD244,
STK17A, TMSB4X, VPREB3, CXorf38, SH3KBP1, CRLF3, NCF1, MEF2B, RRM2, SCML4, UNC93B1, HELB, HLA-DPA1, LCP2, HLA-DRA, GRAP2, MX2, ST8SIA4, GPR18, STK17B, KLHDC7B, P2RX5, IL16, ZAP70, CYBA,
BANK1, LINC01800, HLA-DPB1, GMIP, MIR3667HG, TLR7, HLA-DQB1, TNFRSF17, BAX, RAB8A, MIR5195, CD28, SHISAL2A, SIDT1, APOBEC3C, GRK6, GPR183, BFSP2, EPSTI1, CD3D, PSME1, BTN3A1, PSD4, RNF166

Transcription factor: SP140 (SP140 nuclear body protein)
